regulation of vasculogenesis
Gallus gallus, Gene Ontology annotations

Any process that modulates the frequency, rate or extent of vasculogenesis.

Identifier: GO:2001212
Synonyms: regulation of vascular morphogenesis
Parent terms: is a regulation of cell differentiation
Regulates: regulates vasculogenesis
Child terms with annotated genes: positive regulation of vasculogenesis (6)
Aspect: biological process
Evidence codes: IEA electronic annotation

Genes annotated directly (1):
- EMP2 (epithelial membrane protein 2): involved in, IEA

Further genes annotated to more specific terms (6):
- A0A8V0ZHG0
- CD34 (CD34 molecule)
- DSP (desmoplakin)
- KDR (kinase insert domain receptor)
- RAPGEF2 (Rap guanine nucleotide exchange factor 2)
- RIN2 (Ras and Rab interactor 2)
